Organism: Rattus norvegicus
Source: Rat Genome Database disease ontology annotations
Evidence codes: ISO sequence orthology

Genes annotated directly (3):
- Pgap2 (post-GPI attachment to proteins 2): ISO from ClinVar PMID:25741868
- Pigl (phosphatidylinositol glycan anchor biosynthesis, class L): ISO from ClinVar
- Pigv (phosphatidylinositol glycan anchor biosynthesis, class V): ISO from OMIM; ISO PMID:20802478; ISO from ClinVar PMID:21739589

Disease: hyperphosphatasia with impaired intellectual development syndrome 1
A hyperphosphatasia with impaired intellectual development syndrome that has material basis in homozygous or compound heterozygous mutation in the PIGV gene on chromosome 1p36.
Identifier: DOID:0070433
Synonyms: GLYCOSYLPHOSPHATIDYLINOSITOL BIOSYNTHESIS DEFECT 2; GPIBD2; HPMRS1; HYPERPHOSPHATASIA WITH INTELLECTUAL DISABILITY SYNDROME 1; Hyperphosphatasia with Mental Retardation Syndrome 1; Mabry syndrome
Parent terms: is a hyperphosphatasia with impaired intellectual development syndrome; is a Hypertelorism; is a Glycosylphosphatidylinositol Deficiency
